Set: neuron projection development (GO:0031175)
Species: Caenorhabditis elegans
Database: WormEnrichr library GO Biological Process AutoRIF Predicted zscore
Set type: genes predicted for the term from their co-expression with genes already linked to it

Genes (200):
gpb-1 afd-1 F28E10.1 sup-37 nab-1 ptp-3 chts-1 ajm-1 rgs-6 aat-3 jac-1 mig-10 crb-1 kpc-1 let-526 B0198.3 ccb-1 exc-7 egl-30 fmil-1 R03H10.2 grdn-1 che-3 hst-3.2 unc-33
magi-1 rig-1 W06H8.6 Y54G2A.26 H11E01.3 plx-2 bam-2 nlr-1 unc-13 madd-2 W03G11.4 F54C8.6 jip-1 agr-1 unc-6 dlg-1 Y73F8A.5 zoo-1 miz-1 F11D5.1 lin-17 bug-1 unc-18 ncam-1 F25F8.1
unc-5 jnk-1 atgp-1 syd-2 tln-1 rig-3 T28D6.4 egl-19 clc-6 syg-2 lin-59 mig-39 shn-1 ceh-6 K05F1.6 unc-1 ncx-3 Y39G10AR.11 din-1 spv-1 ttx-1 spc-1 chd-7 unc-44 mapk-15
aex-3 unc-53 pitp-1 rpm-1 rga-2 frm-3 F52G3.1 hlb-1 alg-1 asd-2 cutl-26 unc-16 unc-14 myrf-2 ftt-2 unc-10 zfp-1 rhgf-2 tag-278 unc-70 cbp-1 dep-1 lad-2 plc-1 sma-9
mig-15 Y64G10A.7 jmjd-3.1 unc-83 hlh-30 dip-2 fmi-1 unc-41 gogo-1 ephx-1 F10E7.9 syg-1 ttyh-1 unc-2 efn-2 nrx-1 jph-1 eri-12 ddr-2 clc-8 unc-79 ptrn-1 kin-29 rhgf-1 scd-1
F47G4.4 unc-36 Y67D8C.9 fln-2 C02B10.3 unc-115 cfi-1 unc-86 vab-3 cdh-9 syd-1 ltd-1 dgk-1 ZK287.1 gid-2 apl-1 syd-9 C29H12.6 ZK265.7 sad-1 Y43F8C.3 rrc-1 set-19 zag-1 F10G8.8
che-2 tpa-1 ctbp-1 inx-1 mig-6 ldb-1 daf-19 sup-12 F07A5.4 cpna-5 cdh-3 slo-1 F26F12.3 max-1 unc-73 lin-14 uig-1 hif-1 K09F5.6 F42C5.9 ptp-1 wdr-62 apa-2 F43B10.1 lrch-1
klc-2 toca-1 ten-1 daf-3 F32B5.7 igcm-1 sem-4 zfh-2 mpz-1 F14B8.5 dex-1 egl-44 C11E4.6 F33G12.6 acy-1 Y97E10AR.1 cdh-1 dys-1 F54E4.3 sax-3 C35E7.4 rsf-1 hbl-1 attf-4 ddr-1
